Organism: Mus musculus
Source: CellMarker 2.0
Tissue: Brain
Condition: Glioma

Marker genes (1):
- Csf1r (colony stimulating factor 1 receptor): experiment (PMID 32621641)

Cell type: Myeloid cell, Brain, Glioma
Cell Ontology: CL:0000763
Papers: Multimodal single-cell analysis reveals distinct radioresistant stem-like and progenitor cell populations in murine glioma. Glia 2020 (PMID 32621641)
